hexose metabolic process
Escherichia coli K-12, Gene Ontology annotations

The chemical reactions and pathways involving a hexose, any monosaccharide with a chain of six carbon atoms in the molecule.

Identifier: GO:0019318
Synonyms: hexose metabolism
Parent terms: is a monosaccharide metabolic process
Child terms with annotated genes: fructose metabolic process (3); fucose metabolic process (7); glucose metabolic process (39); galactose metabolic process (9); mannose metabolic process (2); hexose biosynthetic process (15); hexose catabolic process (40)
Aspect: biological process
Evidence codes: IEA electronic annotation

Genes annotated directly: involved in, IEA (4):
galM, rhaS, rhaR, rhaM

Further genes annotated to more specific terms (62):
- galT (galactose-1-phosphate uridylyltransferase)
- rhaD (rhamnulose-1-phosphate aldolase)
- galE (UDP-glucose 4-epimerase)
- fsaB (fructose-6-phosphate aldolase 2)
- manA (mannose-6-phosphate isomerase)
- aldA (aldehyde dehydrogenase A)
- hycB (hydrogenase 3)
- agp (glucose-1-phosphatase)
- hycG (hydrogenase 3)
- epd (D-erythrose-4-phosphate dehydrogenase)
- fucK (L-fuculokinase)
- rhaB (rhamnulokinase)
- fucA (L-fuculose-phosphate aldolase)
- galU (UTP--glucose-1-phosphate uridylyltransferase)
- hycE (hydrogenase 3 large subunit)
- sdaA (L-serine deaminase I)
- hyfE (hydrogenase 4 component E)
- pfkA (6-phosphofructokinase 1)
- sdaB (L-serine deaminase II)
- hyfC (hydrogenase 4 component C)
- alsE (D-allulose-6-phosphate 3-epimerase)
- fdhF (formate dehydrogenase H)
- ppc (phosphoenolpyruvate carboxylase)
- lldD (L-lactate dehydrogenase)
- aceK (isocitrate dehydrogenase kinase/phosphatase)
- hyfF (hydrogenase 4 component F)
- fucO (L-1,2-propanediol oxidoreductase)
- fsaA (fructose-6-phosphate aldolase 1)
- yidK (putative transporter YidK)
- galR (DNA-binding transcriptional dual regulator GalR)
- fucI (L-fucose isomerase)
- galK (galactokinase)
- fbp (fructose-1,6-bisphosphatase 1)
- hyfD (hydrogenase 4 component D)
- hycD (hydrogenase 3 membrane subunit HycD)
- yggF (fructose 1,6-bisphosphatase YggF)
- hycF (hydrogenase 3)
- fruK (1-phosphofructokinase)
- yihR (putative sulfoquinovose mutarotase YihR)
- mngB (alpha-mannosidase)
- tpiA (triose-phosphate isomerase)
- ppsA (phosphoenolpyruvate synthetase)
- zwf (NADP(+)-dependent glucose-6-phosphate dehydrogenase)
- alsK (D-allose kinase)
- hyfB (hydrogenase 4 component B)
- hycC (hydrogenase 3 membrane subunit HycC)
- pgk (phosphoglycerate kinase)
- pck (phosphoenolpyruvate carboxykinase (ATP))
- fucU (L-fucose mutarotase)
- pgi (glucose-6-phosphate isomerase)
- rhaA (L-rhamnose isomerase)
- gpmA (2,3-bisphosphoglycerate-dependent phosphoglycerate mutase)
- maeA (malate dehydrogenase (oxaloacetate-decarboxylating))
- glpX (fructose-1,6-bisphosphatase 2)
- gcd (quinoprotein glucose dehydrogenase)
- gapA (glyceraldehyde-3-phosphate dehydrogenase A)
- tdcG (L-serine deaminase III)
- rpiB (allose-6-phosphate isomerase/ribose-5-phosphate isomerase B)
- gpmM (2,3-bisphosphoglycerate-independent phosphoglycerate mutase)
- yphB (putative aldose 1-epimerase YphB)
- hyfG (hydrogenase 4 catalytic subunit HyfG)
- fbaA (fructose-bisphosphate aldolase class II)
